ZNF12 (zinc finger protein 12)
Homo sapiens, ChEA3 tissue library, muscle

Content: genes co-expressed with the factor in samples of this tissue

Co-expressed genes (300):
BBX, MIB1, PJA2, SMAD5, CAND1, ZNF627, PPP4R2, SP3, SF3B1, NSD3, ATF2, ZNF84, RLF, PANK3, CTDSPL2, PLEKHA8, LEMD3, MATR3, UBXN7, ZNF260, ITCH, ZMYM2, SMARCAD1, CEP57, ARL5B,
N4BP2, RLIM, APPBP2, SUDS3, REST, AQR, PTAR1, SS18, KDM5B, RNMT, WDR48, RBAK, TBL1XR1, ZNF292, TP53BP1, KIDINS220, TASOR, TRIM33, KDM3A, MAN1A2, CDK19, BTAF1, CMTR2, TOP2B, RC3H2,
TRPC1, NUFIP2, ZFR, CREB1, CTNNB1, ETNK1, RYK, ZSCAN12, AFF4, DIP2B, CCNT2, SMARCA5, ZNF286A, TBCEL, NAB1, PKN2, VPS54, SLK, BRWD3, ZNF148, POLI, POFUT4, PIK3C2A, SPIN1, CEP120,
FNDC3A, NUDT21, ATP11B, TCF12, COG3, ZDHHC17, RO60, PLEKHA2, TTC3, DNAJB14, VPS35, SUCO, YEATS2, SRPK2, ZBTB5, SIKE1, GDI2, CSNK1G3, MEX3C, EXOC5, KCTD3, TPR, ATP7A, PDS5A, MARCHF7,
ZMYM4, CAPRIN1, MAGI3, RHOBTB3, KLHL9, LSM11, PTPRK, NAP1L1, ZNF614, KRAS, APAF1, ZKSCAN8, CILK1, CERS6, FUBP1, SAMTOR, MAP3K1, ZBTB41, OGA, PBRM1, RBMS1, ZNF436, SINHCAF, ZFYVE16, ARHGAP5,
DHX15, HNRNPLL, ELMOD2, DCP2, WAC, RSF1, HS2ST1, PPP1R12A, TGIF2, VIRMA, ROCK1, LRRC58, MIS18BP1, PHF3, ACTR8, SLC39A10, ZDHHC20, GOLGB1, TNKS, MALT1, XPO1, CPSF6, ZZZ3, KDM5A, CLTC,
RBM12, RBM27, ZBTB34, RP11-382A20.3, ZNF655, NFXL1, RYBP, PTEN, CHD8, ZNF254, MOB1A, SENP1, LRCH1, PSD3, DMXL2, HEATR5B, CCNT1, LCORL, CEP290, ACAP2, CSNK1A1, DDX50, ADNP2, ARID4B, PHIP,
LMBR1, ZKSCAN1, AKT3, CCDC14, SYDE2, PRPF40A, PPP4R3A, ZNF451, AKAP11, ZNF329, ASB7, KIF2A, VGLL4, STRN, MIER3, YAP1, DCUN1D4, BCLAF1, SOCS4, TET1, TRPM7, PAFAH1B2, EXOC2, ZBTB1, SPECC1L,
GNB4, CHD4, TCAF1, AKAP10, WSB1, ZNF644, CPNE3, TCF20, KIAA0753, TNPO1, DPY19L4, TIPARP, CDK14, CANX, COPB1, ZBTB10, LPGAT1, DMXL1, LHFPL2, ASCC3, EIF3E, ZNF134, RBM39, PPP4R1, PSEN1,
PIKFYVE, MINDY2, R3HCC1L, TMEM135, ERCC6L2, PLAG1, TIA1, GMPS, ARRDC3, POGK, PDE10A, FHIP2A, CCDC88A, PAXBP1, KLHL11, ATM, NPHP3, ARHGAP42, MBOAT2, RSBN1, KDM4C, NUP58, RIMKLB, CFAP97, DHX40,
SKIL, ETAA1, GABPA, CTNND1, TOPBP1, TAOK1, SCYL2, CCDC50, SMARCA1, TBC1D5, TP53INP1, STT3B, BMP2K, RAB11FIP2, BOD1L1, CDK13, ADAM10, ADAM17, KLHL42, SACM1L, ZNF322, RBM12B, PDZD8, PHACTR2, SNX14,
MSH6, DCAF17, PHF14, LPIN2, DMTF1, RNF2, DENND4C, WRN, BBS10, SET, KDM1A, RIMOC1, PRKCI, ZNF607, RAP2A, MTX3, ZNF184, ENTPD4, REEP3, PIK3CA, WDR11, CEP97, PDS5B, GOPC, TASOR2
